Decreased Circulating Total Protein Level (MP:0005567)
Mus musculus, Enrichr library KOMP2 Mouse Phenotypes 2022

Set type: genes associated with a phenotype
Resource: https://www.mousephenotype.org/

Genes (109):
- H2ab3 (H2A.B variant histone 3)
- Magel2 (MAGE family member L2)
- Etv6 (ets variant 6)
- Ccnt1 (cyclin T1)
- Spg11 (SPG11, spatacsin vesicle trafficking associated)
- Col4a5 (collagen, type IV, alpha 5)
- Acy3 (aminoacylase 3)
- Rrbp1 (ribosome binding protein 1)
- Tbx20 (T-box 20)
- Clock (clock circadian regulator)
- Ctdspl (CTD small phosphatase like)
- Efcab7 (EF-hand calcium binding domain 7)
- Klf16 (Kruppel-like transcription factor 16)
- Dbnl (drebrin-like)
- Parvb (parvin, beta)
- Rab28 (RAB28, member RAS oncogene family)
- Myl12b (myosin, light chain 12B, regulatory)
- Acsl5 (acyl-CoA synthetase long-chain family member 5)
- Zfand3 (zinc finger, AN1-type domain 3)
- Acbd5 (acyl-Coenzyme A binding domain containing 5)
- Rnf10 (ring finger protein 10)
- Boc (BOC cell adhesion associated, oncogene regulated)
- Rcc2 (regulator of chromosome condensation 2)
- Man2b2 (mannosidase 2, alpha B2)
- Cyb561 (cytochrome b-561)
- Kcne2 (potassium voltage-gated channel, Isk-related subfamily, gene 2)
- Cracdl (capping protein inhibiting regulator of actin like)
- Snip1 (Smad nuclear interacting protein 1)
- Arhgap42 (Rho GTPase activating protein 42)
- Arl5c (ADP-ribosylation factor-like 5C)
- Mmaa (methylmalonic aciduria (cobalamin deficiency) type A)
- Amfr (autocrine motility factor receptor)
- Vkorc1l1 (vitamin K epoxide reductase complex, subunit 1-like 1)
- Zfand6 (zinc finger, AN1-type domain 6)
- Btbd1 (BTB domain containing 1)
- Rnf180 (ring finger protein 180)
- Tex261 (testis expressed gene 261)
- Comt (catechol-O-methyltransferase)
- Fbxl19 (F-box and leucine-rich repeat protein 19)
- Pgam5 (phosphoglycerate mutase family member 5)
- Aak1 (AP2 associated kinase 1)
- Pear1 (platelet endothelial aggregation receptor 1)
- Cxcl14 (C-X-C motif chemokine ligand 14)
- Sun1 (Sad1 and UNC84 domain containing 1)
- Calcoco1 (calcium binding and coiled coil domain 1)
- Psmc2 (proteasome (prosome, macropain) 26S subunit, ATPase 2)
- Wbp1l (WW domain binding protein 1 like)
- Tctn3 (tectonic family member 3)
- Ppie (peptidylprolyl isomerase E (cyclophilin E))
- Ywhab (tyrosine 3-monooxygenase/tryptophan 5-monooxygenase activation protein, beta polypeptide)
- Tmem161b (transmembrane protein 161B)
- Strbp (spermatid perinuclear RNA binding protein)
- Pex3 (peroxisomal biogenesis factor 3)
- Tmem116 (transmembrane protein 116)
- Dennd5b (DENN domain containing 5B)
- Col16a1 (collagen, type XVI, alpha 1)
- Il2ra (interleukin 2 receptor, alpha chain)
- Prss53 (serine protease 53)
- Myzap (myocardial zonula adherens protein)
- Kdm4b (lysine (K)-specific demethylase 4B)
- Ceacam3 (CEA cell adhesion molecule 3)
- Prmt1 (protein arginine N-methyltransferase 1)
- Ufm1 (ubiquitin-fold modifier 1)
- Atg4b (autophagy related 4B, cysteine peptidase)
- Adnp2 (ADNP homeobox 2)
- Col4a2 (collagen, type IV, alpha 2)
- Man2a1 (mannosidase 2, alpha 1)
- Snx8 (sorting nexin 8)
- Tanc2 (tetratricopeptide repeat, ankyrin repeat and coiled-coil containing 2)
- Pkn2 (protein kinase N2)
- Slc38a10 (solute carrier family 38, member 10)
- Sdc4 (syndecan 4)
- Gzf1 (GDNF-inducible zinc finger protein 1)
- Chaf1b (chromatin assembly factor 1, subunit B)
- Oaz2 (ornithine decarboxylase antizyme 2)
- Gnb2 (guanine nucleotide binding protein (G protein), beta 2)
- Sytl3 (synaptotagmin-like 3)
- Baz1b (bromodomain adjacent to zinc finger domain, 1B)
- Mysm1 (myb-like, SWIRM and MPN domains 1)
- Dpp3 (dipeptidylpeptidase 3)
- Loxl1 (lysyl oxidase-like 1)
- Nrxn1 (neurexin I)
- Tff1 (trefoil factor 1)
- Sidt2 (SID1 transmembrane family, member 2)
- Slc29a3 (solute carrier family 29 (nucleoside transporters), member 3)
- Il22ra1 (interleukin 22 receptor, alpha 1)
- Rgs4 (regulator of G-protein signaling 4)
- Tram2 (translocating chain-associating membrane protein 2)
- Fbxo11 (F-box protein 11)
- Rsad2 (radical S-adenosyl methionine domain containing 2)
- Fbxl3 (F-box and leucine-rich repeat protein 3)
- Psd3 (pleckstrin and Sec7 domain containing 3)
- Lonrf2 (LON peptidase N-terminal domain and ring finger 2)
- Vpreb3 (V-set pre-B cell surrogate light chain 3)
- Ccl3 (C-C motif chemokine ligand 3)
- Tnks (tankyrase, TRF1-interacting ankyrin-related ADP-ribose polymerase)
- Rint1 (RAD50 interactor 1)
- Ap4e1 (adaptor-related protein complex AP-4, epsilon 1)
- Fabp2 (fatty acid binding protein 2, intestinal)
- Nagk (N-acetylglucosamine kinase)
- Usp54 (ubiquitin specific peptidase 54)
- Kif21b (kinesin family member 21B)
- Pkd1 (polycystin 1, transient receptor potential channel interacting)
- Ctsa (cathepsin A)
- Rhpn1 (rhophilin, Rho GTPase binding protein 1)
- Pes1 (pescadillo ribosomal biogenesis factor 1)
- Sema3f (sema domain, immunoglobulin domain (Ig), short basic domain, secreted, (semaphorin) 3F)
- Ggnbp2 (gametogenetin binding protein 2)
- Ubxn1 (UBX domain protein 1)
